Organism: Mus musculus
Source: Mouse Genome Informatics, Mammalian Phenotype annotations of single-gene genotypes

Genes whose perturbation gives this phenotype (9):
- B2m (beta-2 microglobulin): B2m<tm1Jae>/B2m<tm1Jae> PMID:11118151
- Hcar1 (hydrocarboxylic acid receptor 1): Hcar1<tm1Lex>/Hcar1<tm1Lex> PMID:31220454
- Slc38a8 (solute carrier family 38, member 8): Slc38a8<em1Lmon>/Slc38a8<em1Lmon> PMID:37862028
- Ap3b1 (adaptor-related protein complex 3, beta 1 subunit): Ap3b1<pe>/Ap3b1<pe> PMID:7310489
- Chrnb2 (cholinergic receptor nicotinic beta 2 subunit): Chrnb2<tm1Jpc>/Chrnb2<tm1Jpc> PMID:11344259; Chrnb2<tm1Jpc>/Chrnb2<tm1Jpc> PMID:18757739; Chrnb2<tm1Mdb>/Chrnb2<tm1Mdb> PMID:18757739
- Cd247 (CD247 antigen): Cd247<tm1Lov>/Cd247<tm1Lov> PMID:11118151
- Mycbp2 (MYC binding protein 2, E3 ubiquitin protein ligase): Mycbp2<tm1.1Adia>/Mycbp2<tm1.1Adia> PMID:17901218
- Pcdha: Pcdha<tm3Tyag>/Pcdha<tm3Tyag> PMID:19625505
- Tenm2 (teneurin transmembrane protein 2): Tenm2<tm1Cal>/Tenm2<tm1Cal> PMID:23884953

Phenotype: abnormal lateral geniculate nucleus morphology
any structural anomaly of the group of neurons that serve as the primary processor of visual information received from the retina via the optic tract and send processed information to the visual cortex of the occipital lobe
Identifier: MP:0004165
Synonyms: abnormal LGN morphology
Parent terms: is a abnormal thalamus morphology
